Organism: Mus musculus
Source: MSigDB 2026.2.Mm, Mammalian Phenotype Ontology

Members (8):
- Ash1l (ASH1 like histone lysine methyltransferase)
- Cenpb (centromere protein B)
- Esr1 (estrogen receptor 1 (alpha))
- Fancl (Fanconi anemia, complementation group L)
- Fzd1 (frizzled class receptor 1)
- Hoxa11 (homeobox A11)
- Lhcgr (luteinizing hormone/choriogonadotropin receptor)
- Npc1 (NPC intracellular cholesterol transporter 1)

Gene set: MP_DECREASED_ENDOMETRIAL_GLAND_NUMBER
fewer than normal numbers of the simple or branched tubular glands found in the mucus membrane of the uterus
Exact source: MP:0009096
